Organism: Mus musculus
Source: Gene Ontology annotations
Aspect: biological process
Evidence codes: IEA electronic annotation; IMP mutant phenotype; ISO sequence orthology

Genes annotated directly (4):
- Acaa2 (acetyl-CoA acyltransferase 2): involved in, IEA; ISO
- Bnip3 (BCL2/adenovirus E1B interacting protein 3): involved in, ISO; IEA
- Nol3 (nucleolar protein 3 (apoptosis repressor with CARD domain)): involved in, IMP PMID:24312627
- Slc25a4 (solute carrier family 25 (mitochondrial carrier, adenine nucleotide translocator), member 4): involved in, ISO

GO term: negative regulation of mitochondrial membrane permeability involved in apoptotic process
Any negative regulation of mitochondrial membrane permeability that is involved in apoptotic process.
Identifier: GO:1902109
Synonyms: negative regulation of mitochondrial membrane permeability involved in apoptotic cell death; negative regulation of mitochondrial membrane permeability involved in apoptotic programmed cell death; negative regulation of mitochondrial membrane permeability involved in programmed cell death by apoptosis; negative regulation of transport across mitochondrial membrane involved in apoptotic cell death; negative regulation of transport across mitochondrial membrane involved in apoptotic process; negative regulation of transport across mitochondrial membrane involved in apoptotic programmed cell death
Parent terms: is a negative regulation of mitochondrial membrane permeability; is a regulation of mitochondrial membrane permeability involved in apoptotic process
